ZNF362 (zinc finger protein 362)
Homo sapiens, ChEA3 tissue library, heart

Content: genes co-expressed with the factor in samples of this tissue

Co-expressed genes (300):
NFYC, MVB12B, UBTF, SPPL3, PCIF1, CCDC97, UNK, TMEM94, REPIN1, COQ4, JUP, CXXC5, FNTB, NKIRAS2, CRTC1, RAI1, ACTR1B, PACS2, RANBP10, PFDN1, MED24, HNRNPUL1, RABL6, MARK2, PMF1,
PPP5C, MED29, RAB11B, EVL, ARF1, SMARCD3, GPS1, GNAS, CTDSP1, AKT2, PAF1, DMAP1, SNAP29, PPIL2, AHDC1, MBD6, RNF31, SUMO3, PRPF6, HSD17B1, SAMM50, MAP2K7, RAB11FIP3, PGAP3, POLL,
FOXP4, MMAB, SCMH1, TBC1D13, FIZ1, BAP1, PTOV1, PHF2, CPSF7, PYGO2, C8orf33, ARHGAP1, TAB1, GATA6, UCK1, ZNF592, RTL8A, SRF, CTBP1, LRCH4, FHIP1B, VPS28, MBD1, TCEA2, MRPS11,
NDN, PRPF40B, RAB5B, TJAP1, R3HCC1, CUEDC2, ACTR1A, DDX51, DAB2IP, COPS6, NUBP1, TMEM201, DHX30, GATA4, ZC3H3, ATP5MC2, OGG1, PHF12, ROGDI, DCAKD, INPPL1, WBP11, CHST10, CRLS1, HIGD2A,
SF3B2, RANBP3, HMCES, CCAR2, UBQLN2, NECAB3, TMEM8B, OXA1L, RBM42, GNG5, HNRNPUL2, THRA, ZNF276, PSME3IP1, MRPL43, NPEPL1, ZNF580, AAAS, ARAF, TECR, PPP1R26, EXOC3, ARHGAP44, PPDPF, TUFM,
SETD1A, MTHFSD, FAHD2A, KLHDC8B, NCOA5, CHERP, RFX1, FBRSL1, NDUFAF3, FAM3A, SNTA1, SZRD1, NUP62, POLD2, TRIR, ZFPM1, TSPAN18, INPP5E, ZNF853, ATP6V0C, URM1, MLLT1, LRRC47, MRPS26, RBM23,
SLC35A4, FUZ, RNPS1, USP4, CDIP1, VARS2, CCDC8, MRFAP1L1, INTS11, TSR2, TUBGCP2, PHF21A, HABP4, PIP4K2B, INTS15, HEXD, ZNF777, ZSCAN18, PACSIN2, IFT27, MCRS1, VPS39, PRR12, PIN1, BRF1,
TIMM22, PSMB7, MATCAP1, ERAL1, BAG6, UROD, APBB1, WDR6, HID1, UBL7, SGSM3, PLXNB1, SH3GLB2, NELFCD, PATZ1, ELAC2, PITPNA, TTC31, SGTA, RING1, ANKRD11, RFXANK, EWSR1, SIVA1, ATXN10,
MARCHF9, BICRA, NCOA6, LRRC41, ATG4B, ZNF517, ZDHHC3, NELFE, PEMT, SLC2A4RG, KHDRBS1, SART1, ZNF467, NAA40, ZNF76, TRAP1, RHBDD2, ATN1, ANAPC7, SAT2, DUS1L, RAB40C, RTL8C, RGS12, SHARPIN,
SLC48A1, NIT1, PPP2R1A, DRG2, RPS16, LDB1, MRPL37, CCDC3, CADM4, GORASP1, SNX15, ECI1, MUS81, CIAPIN1, TMEM53, EIF2B1, PHRF1, TMEM14B, FOXRED2, ZNF444, PPP2R5D, SH2B1, DYNLRB1, CPNE2, CTDSP2,
EIF3G, GLYR1, C19orf53, GPX4, CDC34, MGRN1, SSU72, CABLES2, LSM14B, AKAP8, MRPL10, DCTN3, ARHGEF11, MIB2, OTUB1, PRKAR1B, GALT, REXO1, AP2A2, FOXJ2, ACAD9, SEPTIN8, KMT2B, PI4KA, NISCH,
PLEKHH3, TRAPPC9, CLK2, SMPD4, CHLSN, FGD1, CMTR1, BANF1, RNF5, IL11RA, GIT1, SNU13, STRADA, ZBTB48, UBE2R2, MLST8, NAXD, FBXL12, BCAT2, PPIF, MED25, DCAF7, PMPCA, HSPBP1, PPT2
